# photoreceptor cell maintenance

Organism: Danio rerio
Source: FishEnrichr library Phenotype GeneRIF Predicted zscore
Set type: genes predicted for the term from their co-expression with genes already linked to it

Genes (76):
- cc2d2a (coiled-coil and C2 domain containing 2A)
- bbs1 (Bardet-Biedl syndrome 1)
- elovl4b (ELOVL fatty acid elongase 4b)
- foxj1a (forkhead box J1a)
- smad7 (SMAD family member 7)
- unc119a1 (unc-119 lipid binding chaperone a1)
- dnaaf4 (dynein axonemal assembly factor 4)
- camk1gb (calcium/calmodulin dependent protein kinase IGb)
- gnb1a (G protein subunit beta 1a)
- bbs7 (Bardet-Biedl syndrome 7)
- gja4 (gap junction protein alpha 4)
- slc45a2 (solute carrier family 45 member 2)
- gatd3l (glutamine amidotransferase class 1 domain containing 3, like)
- scinla (scinderin like a)
- opn1sw2 (opsin 1 (cone pigments), short-wave-sensitive 2)
- prok2 (prokineticin 2)
- inaa (internexin neuronal intermediate filament protein, alpha a)
- cdkl1 (cyclin dependent kinase like 1 (CDC2 related kinase))
- rhol (rhodopsin, like)
- pax6b (paired box 6b)
- lrp2a (low density lipoprotein receptor-related protein 2a)
- dzip1l (DAZ interacting zinc finger protein 1 like)
- cfap298 (cilia and flagella associated protein 298)
- otx2b (orthodenticle homeobox 2b)
- opn1lw2 (opsin 1 (cone pigments), long-wave-sensitive, 2)
- dmrt1 (doublesex and mab-3 related transcription factor 1)
- mitfa (melanocyte inducing transcription factor a)
- guca1ab.1 (guanylate cyclase activator 1Ab.1)
- itgb8 (integrin subunit beta 8)
- cdc14aa (cell division cycle 14Aa)
- hs3st3l (heparan sulfate (glucosamine) 3-O-sulfotransferase 3-like)
- rho (rhodopsin)
- opn4.1 (opsin 4.1)
- gja10b (gap junction protein alpha 10 b)
- kif17 (kinesin family member 17)
- sycp1 (synaptonemal complex protein 1)
- oca2 (oculocutaneous albinism II)
- slc24a5 (solute carrier family 24 member 5)
- nme2a (NME/NM23 nucleoside diphosphate kinase 2a)
- vamp2 (vesicle-associated membrane protein 2)
- pcdh15a (protocadherin-related 15a)
- ift56 (intraflagellar transport 56)
- pgr (progesterone receptor)
- guca1c (guanylate cyclase activator 1C)
- cep72 (centrosomal protein 72)
- chrna6 (cholinergic receptor, nicotinic, alpha 6)
- odad3 (outer dynein arm docking complex subunit 3)
- drc4 (dynein regulatory complex subunit 4)
- cetn4 (centrin 4)
- sema6d (semaphorin 6D)
- piwil1 (piwi-like RNA-mediated gene silencing 1)
- cyp11c1 (cytochrome P450, family 11, subfamily C, polypeptide 1)
- gsdf (gonadal somatic cell derived factor)
- atp6v0ca (ATPase H+ transporting V0 subunit ca)
- crb1 (crumbs cell polarity complex component 1)
- abrab (actin binding Rho activating protein b)
- slc2a10 (solute carrier family 2 member 10)
- daw1 (dynein assembly factor with WD repeats 1)
- dnaaf11 (dynein axonemal assembly factor 11)
- vsx1 (visual system homeobox 1 homolog, chx10-like)
- prnpa (prion protein a (Kanno blood group))
- thrb (thyroid hormone receptor beta)
- ndrg1b (N-myc downstream regulated 1b)
- ift88 (intraflagellar transport 88 homolog)
- six3b (SIX homeobox 3b)
- six7 (SIX homeobox 7)
- gnb5b (G protein subunit beta 5b)
- ncor1 (nuclear receptor corepressor 1)
- cfap53 (cilia and flagella associated protein 53)
- six6b (SIX homeobox 6b)
- aldh1a2 (aldehyde dehydrogenase 1 family, member A2)
- gjd2b (gap junction protein delta 2b)
- pax6a (paired box 6a)
- rbp3 (retinol binding protein 3)
- opn1lw1 (opsin 1 (cone pigments), long-wave-sensitive, 1)
- cep290 (centrosomal protein 290)
